Organism: Homo sapiens
Source: GTRD 20.06 (part 4 of 6)
Method: at least one ChIP-seq meta-cluster of the factor in the promoter, -1000 to +100 bp from the transcription start site

Bound genes, continued:
GPBP1, GPBP1L1, GPC1, GPC5, GPC5-AS1, GPC6, GPCPD1, GPD1, GPD1L, GPD2, GPHN, GPHRA, GPI, GPM6A, GPM6B, GPN1, GPN2, GPN3, GPNMB, GPR107, GPR108, GPR137, GPR141, GPR146, GPR155,
GPR158, GPR160, GPR161, GPR176, GPR176-DT, GPR183, GPR19, GPR21, GPR35, GPR37, GPR39, GPR55, GPR68, GPR78, GPR83, GPR85, GPR89P, GPRASP1, GPRC5A, GPRC5B, GPRC5C, GPRC5D-AS1, GPRIN1, GPRIN2, GPS2,
GPS2P2, GPSM2, GPSM3, GPT2, GPX2, GPX4, GPX5, GRAMD1A, GRAMD1B, GRAMD1C, GRAMD2A, GRAMD2B, GRAMD4, GRAP2, GRB10, GRB14, GRB2, GRB7, GREB1, GREB1L, GREM1-AS1, GREM2, GRHL1, GRHL2, GRHL2-DT,
GRHL3, GRHPR, GRIA2, GRIA4, GRID1-AS2, GRIK4, GRIP1, GRIP2, GRIPAP1, GRK4, GRK5, GRK5-AS1, GRK6, GRM3, GRM4, GRM7, GRM7-AS1, GRM8, GRN, GRPEL1, GRPEL2, GRSF1, GRWD1, GS1-204I12.4, GS1-24F4.2,
GS1-279B7.1, GSAP, GSC, GSDMA, GSDMB, GSDMD, GSDME, GSE1, GSE1-AS1, GSG1, GSK3A, GSK3B, GSK3B-DT, GSPT1, GSR, GSS, GSTA1, GSTA2, GSTA4, GSTCD, GSTK1, GSTM4, GSTO1, GSTO2, GSTP1,
GSTZ1, GTF2A1, GTF2A1-AS1, GTF2A2, GTF2B, GTF2E1, GTF2E2, GTF2F2, GTF2H1, GTF2H2C, GTF2H3, GTF2H4, GTF2H5, GTF2I, GTF2IP12, GTF2IRD1, GTF2IRD1P1, GTF3A, GTF3C2, GTF3C2-AS2, GTF3C3, GTF3C4, GTF3C5, GTF3C6, GTPBP1,
GTPBP2, GTPBP3, GTPBP4, GTPBP8, GTSE1-DT, GUCA1A, GUCA2A, GUCD1, GUCY1A1, GUCY1A2, GUCY2C, GUF1, GUK1, GULP1, GUSB, GUSBP1, GUSBP11, GUSBP5, GVQW3, GXYLT1, GXYLT2, GYG1, GYPB, GYPE, GYS1,
GYS2, GZF1, GZMH, GZMK, H1-0, H1-10, H1-2, H1-4, H1-5, H1-9P, H2AC11, H2AC12, H2AC13, H2AC14, H2AC15, H2AC16, H2AC17, H2AC20, H2AC21, H2AC25, H2AC4, H2AC6, H2AC7, H2AC8, H2AC9P,
H2AJ, H2AX, H2AZ1, H2AZ2, H2AZ2-DT, H2BC11, H2BC12, H2BC15, H2BC16P, H2BC17, H2BC21, H2BC26, H2BC3, H2BC4, H2BC5, H2BC6, H2BC7, H2BC8, H2BC9, H3-3B, H3C10, H3C11, H3C12, H3C6, H3C7,
H3C9P, H4C1, H4C11, H4C12, H4C13, H4C16, H4C2, H4C3, H4C4, H4C5, H4C6, H4C8, H4C9, H6PD, HABP2, HABP4, HACD2, HACD3, HACE1, HACL1, HACL2, HADHA, HAGH, HAGHL, HAL,
HAPLN1, HAPLN3, HARBI1, HARS1, HARS2, HAS2, HAS2-AS1, HAS3, HASPIN, HAT1, HAUS1, HAUS2, HAUS3, HAUS4, HAUS5, HAUS5-DT, HAUS6, HAUS7, HAVCR2, HAX1, HBEGF, HBM, HBP1, HBS1L, HCFC1,
HCFC1R1, HCFC2, HCG15, HCG18, HCG20, HCG25, HCG27, HCG9, HCN3, HCP5, HCRT, HDAC10, HDAC1P2, HDAC2, HDAC3, HDAC4, HDAC4-AS1, HDAC5, HDAC6, HDAC7, HDAC8, HDAC9, HDDC2, HDDC3, HDGF,
HDGFL2, HDGFL3, HDHD2, HDIP1, HDLBP, HEATR1, HEATR3, HEATR5A, HEATR5A-DT, HEATR6, HEBP1, HEBP2, HECA, HECTD1, HECTD2, HECTD3, HECTD4, HECW1, HECW2-AS1, HEG1, HEIH, HELB, HELLS, HELQ, HELZ,
HELZ2, HEMK1, HEMK2, HENMT1, HEPH, HERC1, HERC2, HERC2P2, HERC3, HERC4, HERC5, HERC6, HERPUD1, HERPUD2, HERPUD2-AS1, HES1, HES4, HES6, HESX1, HEXA, HEXA-AS1, HEXB, HEXD, HEXIM1, HEXIM2,
HEXIM2-AS2, HEY1, HFM1, HGD, HGFAC, HHAT, HHEX, HHIP, HHIP-AS1, HHLA1, HIBCH, HIC1, HIF1A, HIF1A-AS3, HIF1AN, HIGD1B, HIKESHI, HILPDA, HILPDA-AS1, HINFP, HINT2, HINT3, HIP1, HIP1R, HIPK1,
HIPK1-AS1, HIPK2, HIPK3, HIRA, HIRIP3, HISLA, HIST1H3B, HIST1H3C, HIVEP1, HIVEP2, HJURP, HJV, HK1, HK2, HK2-DT, HK3, HKDC1, HLA-DMA, HLA-E, HLA-F-AS1, HLCS, HLCS-AS1, HLTF, HLTF-AS1, HM13,
HM13-AS1, HM13-IT1, HMBOX1, HMBS, HMCES, HMCN1, HMG20A, HMG20B, HMGA1, HMGA2, HMGB1, HMGB1P35, HMGB1P7, HMGB2, HMGB3P16, HMGB3P22, HMGB3P29, HMGB4, HMGCL, HMGCR, HMGCS1, HMGN1, HMGN1P19, HMGN1P32, HMGN1P33,
HMGN2P26, HMGN3, HMGN4, HMGXB3, HMGXB4, HMMR, HMOX1, HMOX2, HMX3, HNF1A, HNF1A-AS1, HNF1B, HNF4A, HNF4A-AS1, HNF4G, HNMT, HNRNPA0, HNRNPA1, HNRNPA1P57, HNRNPA2B1, HNRNPA3, HNRNPA3P7, HNRNPD, HNRNPDL, HNRNPF,
HNRNPH1, HNRNPH2, HNRNPH3, HNRNPK, HNRNPL, HNRNPLL, HNRNPM, HNRNPR, HNRNPU, HNRNPUL1, HNRNPUL2, HNRNPUL2-BSCL2, HOATZ, HOMER1, HOMER2, HOMEZ, HOOK1, HOOK2, HOOK3, HOPX, HOTAIR, HOTAIRM1, HOXA-AS3, HOXA10-AS, HOXA10-HOXA9,
HOXA11-AS, HOXA13, HOXA2, HOXA3, HOXA6, HOXB-AS1, HOXB-AS3, HOXB1, HOXB3, HOXB4, HOXB5, HOXB6, HOXB8, HOXB9, HOXC-AS1, HOXC10, HOXC12, HOXC6, HOXC9, HOXD11, HOXD3, HP, HPAT5, HPCAL1, HPD,
HPDL, HPGD, HPN, HPR, HPS1, HPS3, HPS5, HPS6, HPSE, HPSE2, HR, HRAS, HRC, HRCT1, HRG, HRH4, HRK, HROB, HS1BP3-IT1, HS3ST1, HS3ST5, HSBP1, HSBP1L1, HSCB, HSD11B1-AS1,
HSD11B1L, HSD11B2, HSD17B1-AS1, HSD17B11, HSD17B12, HSD17B14, HSD17B2, HSD17B4, HSD17B6, HSD17B7, HSD17B7P2, HSD3B1, HSD52, HSDL1, HSDL2, HSF1, HSF2, HSF2BP, HSF5, HSH2D, HSP90AA1, HSP90AB1, HSP90B1, HSPA12A, HSPA13,
HSPA14, HSPA1A, HSPA1L, HSPA2, HSPA2-AS1, HSPA4, HSPA4L, HSPA5, HSPA5-DT, HSPA8, HSPA8P15, HSPA8P3, HSPA9, HSPB1, HSPB2, HSPB6, HSPB8, HSPBAP1, HSPBP1, HSPD1, HSPD1P14, HSPD1P5, HSPE1, HSPE1-MOB4, HSPE1P27,
HSPG2, HSPH1, HTATIP2, HTATSF1, HTD2, HTR1B, HTR1E, HTR3A, HTR3B, HTR5A, HTR7P1, HTRA2, HTRA4, HUS1, HVCN1, HYAL3, HYCC2, HYDIN, HYI, HYI-AS1, HYMAI, HYOU1, HYPK, IARS1, IARS2,
IBA57, IBA57-DT, IBTK, ICA1, ICA1L, ICAM1, ICAM2, ICAM3, ICAM4, ICE1, ICE2, ICMT, ICMT-DT, ID1, ID2, ID2-AS1, ID3, IDE, IDH1, IDH1-AS1, IDH3A, IDH3B, IDH3G, IDI1, IDNK,
IDO1, IDUA, IER2, IER3, IER3IP1, IER5, IER5L, IFFO2, IFI16, IFI27, IFI27L1, IFI27L2, IFI30, IFI35, IFI44, IFI6, IFIH1, IFIT5, IFITM10, IFITM5, IFNAR1, IFNAR2, IFNGR1, IFNLR1, IFRD1,
IFRD2, IFT122, IFT140, IFT172, IFT20, IFT22, IFT25, IFT27, IFT38, IFT46, IFT52, IFT54, IFT56, IFT57, IFT70B, IFT74, IFT80, IFT88, IFTAP, IGBP1, IGDCC3, IGDCC4, IGF1, IGF1R, IGF2BP1,
IGF2BP2, IGF2BP3, IGFBP2, IGFBP3, IGFL2, IGFL2-AS1, IGFL4, IGFLR1, IGHMBP2, IGHV3-19, IGLV1-36, IGLV2-33, IGLV3-19, IGLV7-46, IGSF10, IGSF11, IGSF11-AS1, IGSF22, IGSF23, IGSF3, IGSF9, IGSF9B, IHH, IK, IKBIP,
IKBKB, IKBKG, IKZF2, IKZF3, IKZF4, IKZF5, IL11RA, IL12RB1, IL12RB2, IL13, IL13RA1, IL17D, IL17RA, IL17RB, IL17RC, IL17RD, IL17RE, IL18, IL18R1, IL1R1, IL1R2, IL1RAP, IL1RN, IL22RA1, IL23A,
IL23R, IL2RB, IL33, IL33R, IL4, IL4I1, IL4R, IL5, IL5RA, IL6, IL6-AS1, IL6RP1, IL6ST, IL6ST-DT, IL7, IL7R, IL9, ILDR1, ILF2, ILF3, ILF3-DT, ILK, ILRUN, ILRUN-AS1, IMMP1L,
IMMP2L, IMMT, IMP3, IMPA1, IMPA2, IMPDH1, IMPDH2, IMPG1, IMPG2, INAFM1, INAVA, INCENP, INF2, ING1, ING2, ING3, ING4, ING5, INHA, INHBA, INHBC, INIP, INKA1, INKA2, INKA2-AS1,
INO80, INO80B, INO80B-WBP1, INO80C, INO80D, INO80E, INPP1, INPP4A, INPP4B, INPP5F, INPP5K, INPPL1, INSIG1, INSIG1-DT, INSIG2, INSL6, INSM1, INSM2, INSR, INTS10, INTS12, INTS13, INTS14, INTS15, INTS2,
INTS3, INTS4, INTS5, INTS6, INTS6-AS1, INTS7, INTU, INVS, IP6K2, IPCEF1, IPMK, IPO11, IPO13, IPO4, IPO5, IPO7, IPO8, IPO9, IPO9-AS1, IPPK, IQANK1, IQCB1, IQCE, IQCH, IQCH-AS1,
IQCJ, IQCK, IQCN, IQGAP2, IQGAP3, IQSEC1, IQSEC2, IQUB, IRAG1, IRAG1-AS1, IRAG2, IRAK1, IRAK1BP1, IRAK4, IRF1, IRF2, IRF2-DT, IRF2BP1, IRF2BP2, IRF2BPL, IRF3, IRF5, IRF6, IRF7, IRF8,
IRF9, IRGQ, IRS1, IRS2, IRX2, IRX3, IRX5, ISCA1, ISCA2, ISG15, ISG20, ISG20L2, ISL1, ISL1-DT, ISLR2, IST1, ISX, ISY1, ISY1-RAB43, ISYNA1, ITCH, ITFG1, ITFG2, ITFG2-AS1, ITGA1,
ITGA3, ITGA5, ITGA6, ITGA7, ITGA8, ITGA9, ITGA9-AS1, ITGAE, ITGAM, ITGAV, ITGB1, ITGB1-DT, ITGB1BP1, ITGB3, ITGB3BP, ITGB4, ITGB5, ITGB6, ITGB7, ITGB8, ITIH4, ITIH5, ITK, ITLN1, ITLN2,
ITM2A, ITM2B, ITM2C, ITPA, ITPK1, ITPKA, ITPKB, ITPKC, ITPR1, ITPR3, ITPRID1, ITPRID2, ITPRIP, ITPRIPL2, ITSN1, ITSN2, IVNS1ABP, IWS1, IZUMO1, IZUMO4, JADE1, JADE2, JADE3, JAG1, JAGN1,
JAK2, JAKMIP2, JAML, JARID2, JARID2-AS1, JKAMP, JMJD1C, JMJD4, JMJD6, JOSD1, JOSD2, JPX, JRK, JRKL, JTB, JTB-DT, JUN, JUNB, JUND, JUP, KALRN, KANK1, KANK2, KANK3, KANSL1,
KANSL1-AS1, KANSL1L, KANSL2, KANSL3, KARS1, KASH5, KAT14, KAT2B, KAT5, KAT6A, KAT6B, KAT7, KATNA1, KATNAL1, KATNAL2, KATNB1, KATNBL1, KATNIP, KAZALD1, KAZALD1-DT, KAZN, KAZN-AS1, KBTBD2, KBTBD3, KBTBD4,
KBTBD6, KBTBD6-DT, KBTBD7, KBTBD8, KCMF1, KCNA2, KCNAB1, KCNAB1-AS1, KCNAB2, KCNB1, KCNB2, KCNC3, KCND1, KCNE3, KCNF1, KCNG1, KCNG3, KCNH1, KCNH2, KCNH5, KCNH7, KCNH8, KCNIP2, KCNIP2-AS1, KCNIP3,
KCNIP4, KCNJ10, KCNJ11, KCNJ12, KCNJ13, KCNJ15, KCNJ16, KCNJ2, KCNJ5-AS1, KCNJ6, KCNJ8, KCNK1, KCNK10, KCNK12, KCNK13, KCNK2, KCNK3, KCNK9, KCNMB4, KCNN2, KCNN3, KCNQ1, KCNQ1DN, KCNQ1OT1, KCNQ2,
KCNRG, KCNS1, KCNT2, KCNV2, KCP, KCTD1, KCTD10, KCTD13, KCTD14, KCTD15, KCTD16, KCTD18, KCTD2, KCTD20, KCTD21, KCTD21-AS1, KCTD3, KCTD5, KCTD6, KCTD7, KCTD8, KCTD9, KDELR1, KDF1, KDM1A,
KDM1B, KDM2A, KDM2B, KDM3A, KDM3B, KDM4A, KDM4B, KDM4C, KDM4D, KDM5A, KDM5B, KDM5C, KDM5D, KDM6A, KDM6B, KDM7A, KDM7A-DT, KDM8, KDSR, KEAP1, KEL, KHDC1, KHDC4, KHDRBS1, KHK,
KHNYN, KHSRP, KIAA0040, KIAA0232, KIAA0319, KIAA0319L, KIAA0513, KIAA0586, KIAA0753, KIAA0825, KIAA0930, KIAA1143, KIAA1191, KIAA1217, KIAA1328, KIAA1586, KIAA1614, KIAA1671, KIAA1958, KIAA2012, KICS2, KIF11, KIF12, KIF13A, KIF13B,
KIF14, KIF15, KIF16B, KIF18A, KIF1B, KIF20A, KIF20B, KIF21A, KIF22, KIF23, KIF23-AS1, KIF26A, KIF26B, KIF27, KIF2A, KIF2C, KIF3A, KIF3B, KIF3C, KIF4A, KIF5B, KIF5C, KIF9, KIFAP3, KIFC1,
KIFC2, KIFC3, KIN, KIRREL2, KIRREL3, KIT, KITLG, KIZ, KLB, KLC1, KLC2, KLC4, KLF11, KLF13, KLF15, KLF2-DT, KLF3, KLF4, KLF5, KLF6, KLF7, KLF8, KLHDC1, KLHDC10, KLHDC2,
KLHDC3, KLHDC4, KLHDC7A, KLHDC8A, KLHDC8B, KLHDC9, KLHL11, KLHL12, KLHL13, KLHL18, KLHL2, KLHL20, KLHL22, KLHL25, KLHL25P1, KLHL26, KLHL27, KLHL28, KLHL3, KLHL32, KLHL35, KLHL36, KLHL4, KLHL42, KLHL6,
KLHL6-AS1, KLK1, KLK10, KLK11, KLK13, KLLN, KLRG1, KLRG2, KLRK1-AS1, KMT2A, KMT2C, KMT2D, KMT2E, KMT5A, KMT5B, KMT5C, KNL1, KNSTRN, KNTC1, KPNA1, KPNA2, KPNA3, KPNA6, KPNA7, KPNB1,
KPNB1-DT, KPTN, KRABD2, KRABD3, KRABD4, KRABD5, KRAS, KRCC1, KRR1, KRT10, KRT10-AS1, KRT15, KRT18, KRT18P55, KRT18P57, KRT19, KRT222, KRT23, KRT42P, KRT7, KRT7-AS, KRT72, KRT8, KRT80, KRTAP2-4,
KRTAP23-1, KRTAP24-1, KRTAP25-1, KRTAP3-1, KRTAP5-5, KRTCAP2, KRTDAP, KSR1, KSR2, KTN1, KXD1, KY, KYAT1, L1TD1, L29074.1, L2HGDH, L3HYPDH, L3MBTL3, L3MBTL4, LACC1, LACTB, LACTB2, LACTB2-AS1, LAD1, LAGE3,
LAMA2, LAMA3, LAMA4, LAMB1, LAMB2, LAMB3, LAMB4, LAMC1, LAMC2, LAMP1, LAMP3, LAMTOR1, LAMTOR2, LAMTOR3, LAMTOR4, LAMTOR5, LAMTOR5-AS1, LANCL2, LAP3, LAPTM4A, LAPTM4B, LARGE1, LARGE1-AS1, LARP1, LARP1B,
LARP4, LARP6, LARP7, LARP7P1, LARS1, LARS2, LASP1, LAT2, LATS1, LAYN, LBHD1, LBR, LBX1, LBX1-AS1, LBX2-AS1, LCA5, LCA5L, LCAT, LCIIAR, LCK, LCLAT1, LCMT1, LCMT1-AS1, LCMT1-AS2, LCMT2,
LCN12, LCN2, LCN9, LCOR, LCORL, LDAH, LDB1, LDB2, LDC1P, LDHA, LDHB, LDHC, LDLR, LDLRAD3, LDLRAD4, LDLRAP1, LEAP2, LEF1, LEF1-AS1, LEFTY1, LEKR1, LEMD1, LEMD1-AS1, LEMD2, LEMD3,
LENG1, LENG8, LENG8-AS1, LENG9, LEO1, LEPR, LEPROT, LEPROTL1, LETM1, LETM2, LETMD1, LETR1, LFNG, LGALS1, LGALS12, LGALS14, LGALS3, LGALS3BP, LGALS4, LGALS7, LGALS8, LGALSL, LGI1, LGI3, LGI4,
LGMN, LGR4, LGR5, LGR6, LHB, LHFPL1, LHFPL2, LHFPL5, LHPP, LHX1, LHX1-DT, LHX2, LHX4, LHX8, LHX9, LIF, LIF-AS1, LIFR, LIG3, LIG4, LILRA4, LIMA1, LIMCH1, LIMD1, LIMD2,
LIMK2, LIMS1, LIN28A, LIN28B, LIN37, LIN52, LIN54, LIN7C, LIN9, LINC00112, LINC00113, LINC00158, LINC00160, LINC00189, LINC00216, LINC00222, LINC00240, LINC00261, LINC00276, LINC00327, LINC00330, LINC00339, LINC00348, LINC00362, LINC00365,
LINC00373, LINC00410, LINC00426, LINC00445, LINC00457, LINC00458, LINC00462, LINC00466, LINC00467, LINC00471, LINC00472, LINC00479, LINC00539, LINC00543, LINC00574, LINC00575, LINC00587, LINC00605, LINC00607, LINC00609, LINC00613, LINC00616, LINC00620, LINC00640, LINC00641,
LINC00662, LINC00665, LINC00667, LINC00670, LINC00680, LINC00682, LINC00685, LINC00687, LINC00690, LINC00691, LINC00847, LINC00856, LINC00862, LINC00863, LINC00869, LINC00870, LINC00879, LINC00881, LINC00886, LINC00907, LINC00910, LINC00911, LINC00919, LINC00933, LINC00939,
LINC00941, LINC00951, LINC00957, LINC00958, LINC00967, LINC00970, LINC00989, LINC01011, LINC01013, LINC01022, LINC01028, LINC01031, LINC01074, LINC01082, LINC01089, LINC01091, LINC01097, LINC01101, LINC01102, LINC01124, LINC01126, LINC01132, LINC01133, LINC01134, LINC01140,
LINC01145, LINC01152, LINC01153, LINC01159, LINC01168, LINC01179, LINC01206, LINC01210, LINC01215, LINC01224, LINC01227, LINC01241, LINC01252, LINC01260, LINC01264, LINC01271, LINC01275, LINC01276, LINC01293, LINC01303, LINC01307, LINC01315, LINC01322, LINC01331, LINC01332,
LINC01336, LINC01337, LINC01348, LINC01356, LINC01359, LINC01363, LINC01365, LINC01386, LINC01398, LINC01399, LINC01410, LINC01411, LINC01431, LINC01432, LINC01441, LINC01455, LINC01465, LINC01471, LINC01484, LINC01485, LINC01500, LINC01504, LINC01508, LINC01524, LINC01535,
LINC01537, LINC01538, LINC01547, LINC01549, LINC01550, LINC01551, LINC01553, LINC01555, LINC01559, LINC01562, LINC01569, LINC01572, LINC01585, LINC01589, LINC01600, LINC01605, LINC01606, LINC01607, LINC01613, LINC01619, LINC01623, LINC01630, LINC01635, LINC01637, LINC01654,
LINC01696, LINC01697, LINC01707, LINC01718, LINC01730, LINC01732, LINC01736, LINC01748, LINC01761, LINC01767, LINC01775, LINC01776, LINC01778, LINC01779, LINC01782, LINC01806, LINC01816, LINC01819, LINC01825, LINC01829, LINC01833, LINC01844, LINC01845, LINC01852, LINC01864,
LINC01871, LINC01878, LINC01893, LINC01902, LINC01907, LINC01915, LINC01919, LINC01925, LINC01933, LINC01962, LINC01970, LINC01972, LINC01978, LINC01979, LINC01980, LINC01985, LINC01989, LINC01990, LINC01993, LINC02014, LINC02018, LINC02024, LINC02026, LINC02028, LINC02029,
LINC02033, LINC02043, LINC02055, LINC02071, LINC02097, LINC02098, LINC02140, LINC02150, LINC02186, LINC02192, LINC02200, LINC02201, LINC02205, LINC02217, LINC02226, LINC02243, LINC02245, LINC02248, LINC02253, LINC02260, LINC02263, LINC02266, LINC02275, LINC02280, LINC02282,
LINC02288, LINC02293, LINC02303, LINC02309, LINC02325, LINC02328, LINC02331, LINC02345, LINC02356, LINC02361, LINC02363, LINC02366, LINC02391, LINC02400, LINC02402, LINC02404, LINC02408, LINC02410, LINC02418, LINC02420, LINC02443, LINC02444, LINC02453, LINC02473, LINC02476,
LINC02482, LINC02499, LINC02518, LINC02522, LINC02527, LINC02530, LINC02532, LINC02534, LINC02535, LINC02539, LINC02541, LINC02546, LINC02569, LINC02577, LINC02593, LINC02594, LINC02608, LINC02609, LINC02614, LINC02615, LINC02648, LINC02652, LINC02658, LINC02674, LINC02681,
LINC02682, LINC02709, LINC02716, LINC02722, LINC02724, LINC02730, LINC02731, LINC02733, LINC02734, LINC02739, LINC02747, LINC02751, LINC02752, LINC02754, LINC02756, LINC02762, LINC02764, LINC02772, LINC02777, LINC02800, LINC02803, LINC02831, LINC02841, LINC02846, LINC02851,
LINC02862, LINC02863, LINC02872, LINC02873, LINC02875, LINC02882, LINC02889, LINC02901, LINC02906, LINC02912, LINC02920, LINC02932, LINC02947, LINC02950, LINC02955, LINC02965, LINC02971, LINC02980, LINC02983, LINC02985, LINC02987, LINC02997, LINC03002, LINC03011, LINC03013,
LINC03016, LINC03017, LINC03033, LINC03040, LINC03042, LINC03046, LINC03053, LINC03062, LINC03098, LINC03100, LINC03102, LINC03103, LINC03126, LINC03143, LINC03146, LINC03227, LINGO1, LINS1, LIPA, LIPC, LIPC-AS1, LIPE, LIPH, LIPT1, LIPT2,
LIPT2-AS1, LITAF, LITATS1, LIX1, LIX1L-AS1, LL0XNC01-250H12.3, LLGL2, LLPH, LLPH-DT, LMAN1L, LMAN2, LMAN2L, LMBR1, LMBR1L, LMBRD1, LMBRD2, LMCD1, LMF1, LMLN, LMNA, LMNB1, LMNB1-DT, LMNTD1, LMNTD2, LMO1,
LMO3, LMO4, LMO7, LMO7-AS1, LMTK2, LMTK3, LMX1B, LMX1B-DT, LNC-LBCS, LNC-RHL1, LNCATV, LNCHR1, LNCMB1, LNCMB2, LNCOC1, LNCOG, LNP1, LNPEP, LNPK, LNX1, LNX1-AS2, LNX2, LOC100128770, LOC100129589, LOC100130268,
LOC100130357, LOC100130612, LOC100132078, LOC100287148, LOC100287290, LOC100288484, LOC100288637, LOC100289230, LOC100289568, LOC100419058, LOC100419073, LOC100419318, LOC100420008, LOC100420066, LOC100420114, LOC100420119, LOC100420254, LOC100420642, LOC100420658, LOC100421087, LOC100422274, LOC100422399, LOC100505942, LOC100506235, LOC100506274,
LOC100506869, LOC100507053, LOC100507250, LOC100533631, LOC100652758, LOC100996437, LOC100996660, LOC100996696, LOC101926907, LOC101927143, LOC101927259, LOC101927344, LOC101927377, LOC101927413, LOC101927434, LOC101927557, LOC101927609, LOC101927661, LOC101927687, LOC101927702, LOC101927769, LOC101928053, LOC101928254, LOC101928389, LOC101928392,
LOC101928450, LOC101928499, LOC101928532, LOC101928565, LOC101928596, LOC101928782, LOC101928796, LOC101928881, LOC101928937, LOC101928965, LOC101929073, LOC101929270, LOC101929408, LOC101929457, LOC101929488, LOC101929566, LOC101929609, LOC102546299, LOC102723305, LOC102723324, LOC102723413, LOC102723838, LOC102724087, LOC102724220, LOC102724446,
LOC102724479, LOC102724684, LOC105274304, LOC105369147, LOC105369167, LOC105369187, LOC105369515, LOC105369728, LOC105369736, LOC105369885, LOC105370047, LOC105370061, LOC105370103, LOC105370473, LOC105370532, LOC105370670, LOC105370777, LOC105370792, LOC105370921, LOC105370947, LOC105370969, LOC105371006, LOC105371046, LOC105371062, LOC105371083,
LOC105371129, LOC105371143, LOC105371240, LOC105371574, LOC105371712, LOC105371773, LOC105371899, LOC105372165, LOC105372295, LOC105372430, LOC105372480, LOC105372705, LOC105372710, LOC105372738, LOC105372747, LOC105372988, LOC105372990, LOC105373696, LOC105373888, LOC105374041, LOC105374042, LOC105374593, LOC105374971, LOC105375070, LOC105375483,
LOC105375523, LOC105375903, LOC105375971, LOC105376314, LOC105376588, LOC105376805, LOC105376944, LOC105377134, LOC105377155, LOC105377329, LOC105377366, LOC105377438, LOC105377543, LOC105378482, LOC105379109, LOC105379230, LOC105379327, LOC105379340, LOC107984010, LOC107984399, LOC107984948, LOC107985532, LOC107985579, LOC107985792, LOC107986163,
LOC107986277, LOC107986453, LOC112267969, LOC112268136, LOC112268270, LOC122455340, LOC122526780, LOC124900179, LOC124900180, LOC124900192, LOC124900193, LOC124900209, LOC124900217, LOC124900228, LOC124900256, LOC124900267, LOC124900269, LOC124900275, LOC124900291, LOC124900305, LOC124900306, LOC124900316, LOC124900322, LOC124900339, LOC124900367,
LOC124900372, LOC124900375, LOC124900414, LOC124900431, LOC124900476, LOC124900493, LOC124900551, LOC124900562, LOC124900637, LOC124901075, LOC124901355, LOC124901405, LOC124901449, LOC124901508, LOC124901509, LOC124901990, LOC124902045, LOC124902062, LOC124902096, LOC124902178, LOC124902280, LOC124902453, LOC124902629, LOC124902769, LOC124902815,
LOC124903031, LOC124903372, LOC124903398, LOC124903567, LOC124903629, LOC124903667, LOC124903670, LOC124903931, LOC124903956, LOC124904039, LOC124904048, LOC124904116, LOC124904154, LOC124904242, LOC124904522, LOC124904546, LOC124904613, LOC124904642, LOC124904669, LOC124904695, LOC124904795, LOC124904890, LOC124904917, LOC124904965, LOC124905065,
LOC124905119, LOC124905258, LOC124905268, LOC124905951, LOC124906145, LOC124906712, LOC124907725, LOC124907748, LOC124909383, LOC127814295, LOC153910, LOC283299, LOC284788, LOC388282, LOC392266, LOC441179, LOC613206, LOC644169, LOC645967, LOC646012, LOC729732, LOC730098, LOC730668, LOC93429, LOH12CR2,
LOHAN2, LOLI1, LONP2, LONRF3, LOX, LOXL1, LOXL1-AS1, LPAR1, LPAR2, LPAR5, LPAR6, LPCAT1, LPCAT2, LPCAT3, LPCAT4, LPGAT1, LPGAT1-AS1, LPIN1, LPIN2, LPIN3, LPP, LPP-AS2, LPXN, LRAT, LRATD1,
LRATD2, LRBA, LRCH1, LRCH3, LRCH4, LRG1, LRIF1, LRIG1, LRIG2, LRIG2-DT, LRIG3, LRIG3-DT, LRIT3, LRMDA, LRP10, LRP11-AS1, LRP12, LRP2BP, LRP2BP-AS1, LRP3, LRP4, LRP4-AS1, LRP5, LRP6, LRP8,
LRPAP1, LRPPRC, LRRC1, LRRC14, LRRC17, LRRC2, LRRC20, LRRC23, LRRC26, LRRC27, LRRC28, LRRC34, LRRC36, LRRC37A3, LRRC37A5P, LRRC37A6P, LRRC37B, LRRC40, LRRC46, LRRC47, LRRC49, LRRC4B, LRRC4C, LRRC51, LRRC57,
LRRC58, LRRC59, LRRC61, LRRC66, LRRC7, LRRC74B, LRRC75B, LRRC77P, LRRC78P, LRRC8A, LRRC8B, LRRC8C, LRRC8C-DT, LRRC8D, LRRC9, LRRCC1, LRRD1, LRRFIP1, LRRFIP2, LRRIQ3, LRRK2, LRRN4, LRRTM4-AS1, LRSAM1, LRTM2,
LRWD1, LSAMP, LSG1, LSINCT5, LSM1, LSM11, LSM14A, LSM14B, LSM2, LSM3, LSM5, LSM6, LSM8, LSR, LSS, LTA4H, LTAP1, LTBP1, LTBP2, LTBP3, LTBP4, LTBR, LTF, LTN1, LTO1,
LTV1, LUC7L2, LUC7L3, LUCAT1, LUNAR1, LURAP1L, LUZP1, LXN, LY6G5C, LY6G6D, LY6S-AS1, LYAR, LYL1, LYN, LYPD1, LYPD4, LYPD5, LYPD6, LYPD6B, LYPLA1, LYPLAL1, LYPLAL1-DT, LYRM1, LYRM2, LYRM4,
LYRM9, LYSMD2, LYSMD3, LYST, LZIC, LZTFL1, LZTR1, LZTS2, M6PR, MAB21L2, MAB21L3, MACC1, MACC1-OT1, MACF1, MACIR, MACO1, MACROD1, MACROH2A1, MACROH2A2, MAD1L1, MAD2L1BP, MAD2L2, MADD, MADD-AS1, MAEA,
MAF, MAFA, MAFB, MAFF, MAFG, MAFK, MAG, MAGEB3, MAGED1, MAGEF1, MAGEH1, MAGI1, MAGI1-IT1, MAGI2, MAGI3, MAGIX, MAGOHB, MAGT1, MAHAC, MAIP1, MAK16, MAL2, MALAT1, MALRD1, MALSU1,
MALT1, MALT1-AS1, MAML1, MAML2, MAML3, MAMLD1, MAN1A1, MAN1A2, MAN1C1, MAN2A1, MAN2A2, MAN2B2, MAN2C1, MANBA, MANBAL, MANEA, MANEA-DT, MANEAL, MANF, MANSC1, MAOA, MAP1A, MAP1B, MAP1LC3B, MAP1LC3B2,
MAP1S, MAP2, MAP2K1, MAP2K2, MAP2K3, MAP2K5, MAP2K5-DT, MAP2K6, MAP2K7, MAP3K1, MAP3K10, MAP3K11, MAP3K12, MAP3K13, MAP3K2, MAP3K20, MAP3K20-AS1, MAP3K21, MAP3K3, MAP3K4, MAP3K5, MAP3K5-AS1, MAP3K6, MAP3K7, MAP3K7CL,
MAP3K8, MAP3K9, MAP4, MAP4K1, MAP4K1-AS1, MAP4K2, MAP4K3, MAP4K3-DT, MAP4K4, MAP4K5, MAP6D1, MAP7, MAP7-AS1, MAP7D1, MAP9, MAPDA, MAPK1, MAPK10, MAPK13, MAPK14, MAPK1IP1L, MAPK6, MAPK6-DT, MAPK7, MAPK8,
MAPK8IP2, MAPK8IP3, MAPK9, MAPK9-DT, MAPKAP1, MAPKAPK3, MAPKAPK5, MAPKAPK5-AS1, MAPKBP1, MAPRE2, MAPT, MARCHF1, MARCHF10-AS1, MARCHF2, MARCHF3, MARCHF4, MARCHF5, MARCHF6, MARCHF7, MARCHF8, MARF1, MARK2, MARK2P19, MARK3, MARK4,
MARS1, MARVELD1, MARVELD2, MARVELD3, MAS1, MAST1, MAST2, MAST4, MASTL, MAT2A, MAT2B, MATCAP1, MATCAP2, MATN2, MATN3, MATR3, MAX, MAX-AS1, MAZ, MB21D2, MBD1, MBD2, MBD4, MBD5, MBD6,
MBIP, MBLAC1, MBLAC2, MBNL1, MBNL1-AS1, MBNL2, MBNL3, MBOAT1, MBOAT2, MBOAT4, MBOAT7, MBTPS1, MBTPS2, MC1R, MC2R, MC3R, MC5R, MCAM, MCAT, MCC, MCCC1, MCCC2, MCEE, MCF2L, MCF2L2,
MCFD2, MCL1, MCM10, MCM2, MCM3, MCM3AP, MCM3AP-AS1, MCM4, MCM6, MCM7, MCM8, MCM8-AS1, MCM9, MCMBP, MCMDC2, MCOLN1, MCOLN2, MCOLN3, MCPH1, MCRIP1, MCRIP2, MCRIP2P2, MCRS1, MCTP1, MCTP2,
MCTS1, MCTS2, MCU, MCUB, MCUR1, MDC1, MDFI, MDGA1, MDH1, MDH2, MDK, MDM2, MDM4, MDN1, MDP1, MDS2, ME1, ME2, MEA1, MEAF6, MEAK7, MECOM, MECP2, MECR, MED1,
MED10, MED11, MED12L, MED13, MED13L, MED14, MED15, MED17, MED18, MED20, MED22, MED23, MED24, MED25, MED26, MED27, MED28, MED28-DT, MED28P3, MED29, MED30, MED4, MED6, MED7, MED8,
MED9, MEF2A, MEF2C, MEF2C-AS1, MEF2C-AS2, MEF2D, MEG3, MEGF10, MEGF6, MEGF8, MEGF9, MEI1, MEIG1, MEIS1, MEIS1-AS2, MEIS2, MEIS3, MELK, MELTF-AS1, MEMO1, MEMO1P4, MEN1, MEP1A, MEPCE, MEPE,
MERTK, MESD, MESP1, MESP2, MEST, MET, METAP1, METAP1D, METAP2, Metazoa_SRP, METTL1, METTL13, METTL14, METTL14-DT, METTL15, METTL16, METTL17, METTL18, METTL21A, METTL23, METTL25, METTL26, METTL27, METTL2A, METTL2B,
METTL4, METTL5, METTL6, METTL8, METTL9, MEX3A, MEX3B, MEX3C, MFAP1, MFAP3, MFAP4, MFF, MFF-DT, MFGE8, MFN1, MFN2, MFNG, MFSD1, MFSD11, MFSD2A, MFSD2B, MFSD6, MFSD6L, MFSD8, MGA,
MGARP, MGAT1, MGAT2, MGAT4A, MGAT4B, MGAT5, MGC12916, MGLL, MGME1, MGMT, MGRN1, MGST1, MGST2, MGST3, MIA2, MIA2-AS1, MIA3, MIAT, MIB1, MIB2, MICAL1, MICAL2, MICAL3, MICALL1, MICB,
MICOS10, MICOS10-DT, MICOS13, MICU1, MICU3, MID1, MID1IP1, MIDEAS, MIDEAS-AS1, MIDN, MIEF1, MIEF2, MIEN1, MIER1, MIER2, MIER3, MIGA2, MIIP, MIMS1, MINCR, MINDY1, MINDY2, MINDY2-DT, MINDY3, MINK1,
MINPP1, MIOS, MIOX, MIP, MIPEPP3, MIPOL1, MIR100HG, MIR106AHG, MIR1205, MIR1207, MIR1225, MIR1226, MIR122HG, MIR1245B, MIR1249, MIR1255B2, MIR1289-1, MIR1302-3, MIR1302-4, MIR130AHG, MIR145, MIR152, MIR153-1, MIR17HG, MIR184,
MIR191, MIR1915, MIR1915HG, MIR194-1, MIR194-2HG, MIR200A, MIR200C, MIR200CHG, MIR203A, MIR205HG, MIR2113HG, MIR2117HG, MIR219A1, MIR2276, MIR22HG, MIR2355, MIR301B, MIR302A, MIR302C, MIR302CHG, MIR302D, MIR30A, MIR3116-2, MIR3124, MIR3131,
MIR3142HG, MIR3143, MIR3150BHG, MIR3156-1, MIR3160-1, MIR3160-2, MIR3161, MIR3165, MIR3166, MIR3169, MIR3181, MIR3188, MIR3189, MIR3190, MIR31HG, MIR320A, MIR3591, MIR361, MIR3613, MIR3621, MIR3646, MIR3665, MIR367, MIR3675, MIR3678,
MIR3686, MIR375, MIR378D2HG, MIR384, MIR3912, MIR3913-1, MIR3920, MIR3926-1, MIR3928, MIR3934, MIR3936HG, MIR3939, MIR3941, MIR3973, MIR425, MIR4254, MIR4258, MIR4259, MIR4289, MIR4291, MIR4297, MIR4300HG, MIR4309, MIR4310, MIR4322,
MIR4435-1, MIR4435-2HG, MIR4448, MIR4449, MIR4453HG, MIR4458HG, MIR4466, MIR4470, MIR4472-2, MIR4479, MIR4482, MIR4487, MIR4491, MIR4492, MIR4503, MIR4504, MIR4505, MIR4512, MIR4513, MIR4515, MIR4519, MIR4521, MIR4522, MIR4527, MIR4530,
MIR4536-1, MIR4633, MIR4634, MIR4637, MIR4650-1, MIR4650-2, MIR4659B, MIR4661, MIR4664, MIR4669, MIR4672, MIR4673, MIR4674, MIR4696, MIR4699, MIR4705, MIR4708, MIR4710, MIR4727, MIR4729, MIR4733, MIR4733HG, MIR4734, MIR4740, MIR4757,
MIR4764, MIR4768, MIR4770, MIR4783, MIR4790, MIR4796, MIR4999, MIR505, MIR5087, MIR5091, MIR5186, MIR5188, MIR548AH, MIR548AI, MIR548AL, MIR548AM, MIR548AU, MIR548AZ, MIR548H2, MIR549A, MIR550B1, MIR557, MIR5587, MIR5588, MIR5684,
MIR5694, MIR5695, MIR5696, MIR5700, MIR5702, MIR5707, MIR5708, MIR5739, MIR577, MIR5787, MIR583, MIR584, MIR596, MIR6090, MIR615, MIR618, MIR629, MIR6503, MIR6766, MIR6769B, MIR6781, MIR6797, MIR6811, MIR6815, MIR6835,
MIR6853, MIR7-3, MIR7-3HG, MIR7155, MIR759, MIR762HG, MIR7845, MIR7849, MIR7851, MIR7973-2, MIR8059, MIR8063, MIR874, MIR9-1, MIR9-1HG, MIR924HG, MIR99AHG, MIRLET7A1, MIRLET7A1HG, MIRLET7A2, MIRLET7F1, MIRLET7I, MIS12, MIS18A, MIS18BP1,
MISFA, MISO1, MISP, MISP3, MITD1, MITF, MIX23, MIXL1, MKI67, MKKS, MKLN1, MKLN1-AS, MKNK1, MKNK1-AS1, MKRN1, MKRN2, MKRN2OS, MKS1, MKX, MLEC, MLF1, MLF1-DT, MLH1, MLH3, MLIP-IT1,
MLKL, MLLT1, MLLT10, MLLT11, MLLT3, MLLT6, MLPH, MLST8, MLX, MLXIPL, MLYCD, MMAB, MMACHC, MMADHC, MMADHC-DT, MME, MMP1, MMP11, MMP15, MMP16, MMP17, MMP20, MMP24OS, MMP25, MMP26,
MMP27, MMP28, MMS19, MMS22L, MMUT, MN1, MNAT1, MND1, MNS1, MNT, MNX1, MOB1A, MOB1AP1, MOB3A, MOB3B, MOB3C, MOB4, MOCS1, MOCS2, MOCS2-DT, MOCS3, MOGAT2, MOGAT3, MOGS, MOK,
MON1A, MON1B, MON2, MORC3, MORC4, MORF4L1, MORF4L2, MORN1, MORN4, MOSPD2, MOSPD3, MOV10, MOV10L1, MPC2, MPDZ, MPG, MPHOSPH10, MPHOSPH10P1, MPHOSPH6, MPHOSPH8, MPHOSPH9, MPI, MPLKIP, MPND, MPP1,
MPP2, MPP4, MPP7, MPPE1, MPPED2, MPRIP, MPST, MPV17, MPV17L2, MPZL1, MPZL2, MR1, MRAS, MRE11, MREG, MRFAP1L1, MRFAP1L2, MRGBP, MRGPRF, MRGPRX1, MRM1, MRM3, MRNIP, MRNIP-DT, MRO,
MROH1, MROH7, MROH7-TTC4, MROH8, MRPL1, MRPL10, MRPL11, MRPL12, MRPL13, MRPL14, MRPL15, MRPL16, MRPL17, MRPL18, MRPL19, MRPL2, MRPL21, MRPL22, MRPL24, MRPL27, MRPL28, MRPL3, MRPL30, MRPL32, MRPL33,
MRPL34, MRPL35, MRPL36, MRPL37, MRPL38, MRPL39, MRPL4, MRPL40, MRPL41, MRPL42, MRPL42P6, MRPL43, MRPL44, MRPL46, MRPL48, MRPL49, MRPL51, MRPL52, MRPL53, MRPL54, MRPL55, MRPL57, MRPL57P3, MRPL58, MRPL9,
MRPS10, MRPS10P1, MRPS11, MRPS12, MRPS14, MRPS15, MRPS16, MRPS17, MRPS18A, MRPS18B, MRPS18C, MRPS2, MRPS21, MRPS22, MRPS23, MRPS24, MRPS25, MRPS27, MRPS28, MRPS30, MRPS30-DT, MRPS31, MRPS31P5, MRPS33, MRPS34,
MRPS35, MRPS5, MRPS7, MRPS9, MRRF, MRS2, MRTFB, MRTO4, MS4A15, MS4A3, MS4A4A, MS4A6A, MSANTD2, MSANTD2-AS1, MSANTD3, MSANTD4, MSC-AS1, MSGN1, MSH2, MSH3, MSH5, MSH5-SAPCD1, MSH6, MSI1, MSI2,
MSL1, MSL2, MSL3, MSL3P1, MSLN, MSLNL, MSMB, MSMO1, MSMP, MSR1, MSRB1, MSRB3, MST1, MST1R, MT-ATP6, MT-ATP8, MT-CO1, MT-CO2, MT-CO3, MT-ND1, MT-ND2, MT-ND3, MT-ND4L, MT-ND5, MT-ND6,
MT-RNR1, MT-RNR2, MT-TA, MT-TC, MT-TD, MT-TE, MT-TF, MT-TG, MT-TH, MT-TI, MT-TK, MT-TL1, MT-TL2, MT-TM, MT-TN, MT-TP, MT-TQ, MT-TR, MT-TS1, MT-TS2, MT-TT, MT-TV, MT-TW, MT-TY, MT1F,
MT1G, MTA2, MTA3, MTAP, MTARC1, MTARC2, MTATP6P21, MTATP6P4, MTBP, MTCH1, MTCH2, MTCL1, MTCL2, MTCO1P15, MTCO1P18, MTCO1P20, MTCO1P21, MTCO1P38, MTCO1P39, MTCO1P45, MTCO1P49, MTCO1P5, MTCO1P52, MTCO1P9, MTCO2P20

Factor: GATA6 (GATA binding protein 6)
